Therapeutic Target Database, clinical trial target

Drugs by highest clinical status
Phase 1/2: CYT-0851
Investigative: AMP-PNP (inhibitor)

Function: Plays an important role in homologous strand exchange, a key step in DNA repair through homologous recombination (HR). Binds to single and double-stranded DNA and exhibits DNA-dependent ATPase activity. Catalyzes the recognition of homology and strand exchange between homologous DNA partners to form a joint molecule between a processed DNA break and the repair template. Binds to single-stranded DNA in an ATP-dependent manner to form nucleoprotein filaments which are essential for the homology search and strand exchange. Part of a PALB2-scaffolded HR complex containing BRCA2 and RAD51C and which is thought to play a role in DNA repair by HR. Plays a role in regulating mitochondrial DNA copy number under conditions of oxidative stress in the presence of RAD51C and XRCC3. Also involved in interstrand cross-link repair.
Synonyms: hRAD51; RECA; RAD51A; RAD51 homolog A; HsRAD51
Gene: RAD51
Target: DNA repair protein RAD51 homolog 1 (RAD51)
